Gene list: EROSIVE TOOTH WEAR (SEVERE VS NON-SEVERE)
Species: Homo sapiens
Database: Enrichr library GWAS Catalog 2025
Set type: genes mapped to variants associated with a trait
Resource: https://www.ebi.ac.uk/gwas

Genes (35):
- SPRY4 (sprouty RTK signaling antagonist 4)
- IRX4 (iroquois homeobox 4)
- MYT1L (myelin transcription factor 1 like)
- GNPDA1 (glucosamine-6-phosphate deaminase 1)
- SKAP2 (src kinase associated phosphoprotein 2)
- FUT8 (fucosyltransferase 8)
- MROH5 (maestro heat like repeat family member 5 (gene/pseudogene))
- CHN2 (chimerin 2)
- PXDN (peroxidasin)
- SOD2 (superoxide dismutase 2)
- WTAP (WT1 associated protein)
- KIF26A (kinesin family member 26A)
- LINGO3 (leucine rich repeat and Ig domain containing 3)
- NDST3 (N-deacetylase and N-sulfotransferase 3)
- RBM19 (RNA binding motif protein 19)
- SPRED1 (sprouty related EVH1 domain containing 1)
- PTP4A3 (protein tyrosine phosphatase 4A3)
- ACAT2 (acetyl-CoA acetyltransferase 2)
- C1GALT1 (core 1 synthase, glycoprotein-N-acetylgalactosamine 3-beta-galactosyltransferase 1)
- F2R (coagulation factor II thrombin receptor)
- PRMT8 (protein arginine methyltransferase 8)
- ADAM29 (ADAM metallopeptidase domain 29)
- IRX1 (iroquois homeobox 1)
- CEP57 (centrosomal protein 57)
- FGFR1 (fibroblast growth factor receptor 1)
- ZWINT (ZW10 interacting kinetochore protein)
- FBXO8 (F-box protein 8)
- DLC1 (DLC1 Rho GTPase activating protein)
- NALF1 (NALCN channel auxiliary factor 1)
- SCD5 (stearoyl-CoA desaturase 5)
- FGF1 (fibroblast growth factor 1)
- CDH4 (cadherin 4)
- ING1 (inhibitor of growth family member 1)
- DCP1A (decapping mRNA 1A)
- LHX5 (LIM homeobox 5)
